Organism: Saccharomyces cerevisiae S288C
Source: Alliance of Genome Resources disease annotations
Evidence codes: IEA electronic annotation

Associated genes (1):
- UBA1 (E1 ubiquitin-activating protein UBA1): implicated via orthology, IEA based on UBA1 (Hsa)

Disease: X-linked spinal muscular atrophy 2
A spinal muscular atrophy characterized by neonatal onset of severe hypotonia, areflexia, and multiple congenital contractures associated with loss of anterior horn cells and infantile death that has material basis in hemizygous mutation in the UBA1 gene on chromosome Xp11.3.
Identifier: DOID:0111827
Synonyms: Amcx1; Arthrogryposis, X-Linked, Type I; distal AMC, X-linked; Distal Arthrogryposis Multiplex Congenita, X-Linked; infantile-onset X-linked spinal muscular atrophy; Smax2
Parent terms: is a distal arthrogryposis; is a X-linked recessive disease; is a spinal muscular atrophy
